Organism: Schizosaccharomyces pombe
Source: PomBase single-locus phenotype annotations

Genes whose perturbation gives this phenotype (5):
- alp13 (Clr6 histone deacetylase complex, chromodomain subunit Alp13/Eaf3): alp13delta (deletion, Western blot assay) PMID:12773392
- clr6 (class 1 histone deacetylase Clr6): clr6-1 (amino_acid_mutation, Not assayed or wild type, Western blot assay) PMID:12193658; clr6-1 (amino_acid_mutation, Not assayed or wild type, Chromatin immunoprecipitation experiment) PMID:16079916; clr6-1 (amino_acid_mutation, Not assayed or wild type, Western blot assay) PMID:11884604
- hos2 (class 1 histone deacetylase Hos2): hos2delta (deletion, Chromatin immunoprecipitation experiment) PMID:16079916
- prw1 (histone chaperone, Clr6 and Rpd3L complex subunit Prw1): prw1delta (deletion, Western blot assay) PMID:12773392
- sir2 (histone deacetylase, Sirtuin family, NAD-dependent Sir2): sir2delta (deletion, Chromatin immunoprecipitation experiment) PMID:16079916

Further genes annotated to more specific terms (6):
- atf1 (Atf-CREB family transcription factor Atf1)
- pst1 (Clr6 I prime and Rpd3L histone deacetylase complex subunit Pst1)
- pol1 (DNA-directed DNA polymerase alpha catalytic subunit POL1)
- mcl1 (DNA polymerase alpha accessory factor Mcl1)
- clr4 (histone lysine H3-K9 methyltransferase (Suv39) Clr4)
- pcr1 (DNA-binding transcription factor Pcr1)

Phenotype: increased histone H4-K5 acetylation during vegetative growth
A cellular process phenotype observed in the vegetative growth phase of the life cycle in which acetylation of lysine at position 5 of histone H4 occurs to a greater extent than normal.
Identifier: FYPO:0005309
Synonyms: increased histone H4K5 acetylation during vegetative growth
Parent terms: is a increased histone acetylation during vegetative growth
Child terms with annotated genes: increased histone H4-K5 acetylation at centromere during vegetative growth (3); increased histone H4-K5 acetylation at centromere central core during vegetative growth (2); increased histone H4-K5 acetylation at silent mating-type cassette during vegetative growth (3)
